# mmu-miR-1947-3p

Organism: Mus musculus
Source: DIANA-TarBase v9

Targets supported by HITS-CLIP (1):
- Phf2 (PHD finger protein 2)
